Organism: Homo sapiens
Source: miEAA, miRBase Seed family mature

microRNAs (1):
hsa-miR-4642

microRNA set: UGGCAUC
